# organic hydroxy compound biosynthetic process (GO:1901617)

Organism: Caenorhabditis elegans
Source: WormEnrichr library GO Biological Process 2018
Set type: genes annotated to a Gene Ontology biological process

Genes (9):
- dhcr-7 (7-dehydrocholesterol reductase)
- djr-1.1 (Glutathione-independent glyoxalase DJR-1.1)
- djr-1.2 (Glutathione-independent glyoxalase DJR-1.2)
- drd-1 (Fatty acid hydroxylase domain-containing protein)
- F35C8.5 (Cholesterol 25-hydroxylase-like protein)
- F49E12.10 (Fatty acid hydroxylase domain-containing protein)
- F57B9.1 (Putative pyridoxamine 5'-phosphate oxidase)
- hmgr-1 (3-hydroxy-3-methylglutaryl coenzyme A reductase)
- hsd-1 (3beta-hydroxysteroid dehydrogenase/Delta(5)-Delta(4) isomerase 1)
